CTD Gene-Disease Associations
Organism: Homo sapiens
Source: Harmonizome
Disease-gene interactions from manually curated literature

ACTB (Juvenile-onset dystonia)
HEY (Hairy Ears, Y-Linked)
IS2 (SCOLIOSIS, ISOLATED, SUSCEPTIBILITY TO, 2)
PRKAG2 (Cardiomyopathy, Familial Hypertrophic, 6)
C2CD3 (Orofaciodigital Syndromes)
MFN2 (Charcot-Marie-Tooth Disease, Axonal, Type 2A2)
DFNA31 (Deafness, Autosomal Dominant 31)
AS3MT, LATS1 (Neoplasms, Glandular and Epithelial)
DUOX2 (Thyroid Dyshormonogenesis 6)
ERCC1 (Cerebrooculofacioskeletal Syndrome 4)
LMX1A (Deafness, Autosomal Dominant 7)
CLEC7A (Candidiasis familial chronic mucocutaneous, autosomal recessive)
EIF2AK4, BMPR2 (Pulmonary Veno-Occlusive Disease; OMIM mapping confirmed by DO. [SN]. (Human Disease Ontology, DOID_5453))
LAMP2 (Glycogen Storage Disease Type IIb)
PNKD2 (Paroxysmal Nonkinesigenic Dyskinesia 2)
RGS9, RGS9BP (Prolonged Electroretinal Response Suppression)
PIK3R2, AKT3, PIK3CA, CCND2 (Megalanecephaly Polymicrogyria-Polydactyly Hydrocephalus Syndrome)
FHL1 (Myopathy, X-Linked, With Postural Muscle Atrophy)
SPTA1 (Pyropoikilocytosis, Hereditary)
FEB7 (Febrile Convulsions, Familial, 7)
USH1H (Usher Syndrome, Type IH)
TNNC1 (Cardiomyopathy, Familial Hypertrophic, 13)
GAMT (Guanidinoacetate methyltransferase deficiency)
NKX2-5 (Hypothyroidism, Congenital, Nongoitrous, 5)
AD14 (Alzheimer Disease 14)
ANK2 (Cardiac Arrhythmia, Ankyrin-B-Related)
SALL4 (Oculootoradial syndrome; IVIC syndrome is a very rare genetic malformation syndrome characterized by upper limb anomalies (radial ray defects, carpal bone fusion), extraocular motor disturbances, and congenital bilateral non-progressive mixed hearing loss. (Orphanet Rare Disease Ontology, Orphanet_2307))
PYGL (Glycogen Storage Disease Type VI; A glycogen storage disease characterized by enlargement of the liver, moderately low blood sugar, elevated levels of acetone and other ketone bodies in the blood and moderate growth retardation. (Human Disease Ontology, DOID_2754))
MMVP1 (MITRAL VALVE PROLAPSE, FAMILIAL)
KCNJ11, INS, ABCC8, GCK (Diabetes Mellitus, Permanent Neonatal)
